# axon collateral

Organism: Drosophila melanogaster
Source: FlyBase phenotype annotations (phenotypic class, or the anatomical structure affected)

Genes whose perturbation gives this phenotype (5):
- Bx (Beadex): Bx<mut2-miR-263b> (adult stage) PMID:31426557; Bx<hdpR26> (adult stage) PMID:31426557
- CRMP (Collapsin Response Mediator Protein): Crmp<supK1> (adult stage) PMID:33856646
- Efa6 (Exchange factor for Arf 6): Efa6<KO1> (adult stage, increased number) PMID:31718774; Efa6<KO1> (embryonic stage, increased number) PMID:31718774
- mir-263b (mir-263b stem loop): mir-263b<Δ> (adult stage) PMID:31426557
- Tbcd (Tubulin-binding cofactor D): Tbcd<1> (adult stage, somatic clone) PMID:27666374
